Organism: Homo sapiens
Source: DisGeNET, all sources
Class: Disease or Syndrome

Score below 0.1, mostly text-mined (7):
- ATP1A2 (ATPase Na+/K+ transporting subunit alpha 2)
- CACNA1A (calcium voltage-gated channel subunit alpha1 A)
- CACNB4 (calcium voltage-gated channel auxiliary subunit beta 4)
- HTR6 (5-hydroxytryptamine receptor 6)
- IL1B (interleukin 1 beta)
- SCN1A (sodium voltage-gated channel alpha subunit 1)
- REM1 (RRAD and GEM like GTPase 1)

Disease: Migrainous vertigo
UMLS: C0395920
